Carotid Arteries
Rattus norvegicus, miEAA, miRWalk Organs mature

microRNAs (5):
- rno-miR-145-5p
- rno-miR-21-5p
- rno-miR-221-3p
- rno-miR-222-3p
- rno-miR-31a-5p
